Organism: Homo sapiens
Source: Enrichr library Rummagene kinases
Set type: gene sets mined from supplementary tables of open-access papers
Resource: https://rummagene.com/

Genes (40):
- IGFALS (insulin like growth factor binding protein acid labile subunit)
- UGT1A8 (UDP glucuronosyltransferase family 1 member A8)
- PI4K2B (phosphatidylinositol 4-kinase type 2 beta)
- RUNX2 (RUNX family transcription factor 2)
- CLOCK (clock circadian regulator)
- PRRT2 (proline rich transmembrane protein 2)
- SLTM (SAFB like transcription modulator)
- PRKAG2 (protein kinase AMP-activated non-catalytic subunit gamma 2)
- BORCS7 (BLOC-1 related complex subunit 7)
- SLC5A12 (solute carrier family 5 member 12)
- NFATC1 (nuclear factor of activated T cells 1)
- PDE4D (phosphodiesterase 4D)
- RNASE1 (ribonuclease A family member 1, pancreatic)
- PRELP (proline and arginine rich end leucine rich repeat protein)
- FAM174A (family with sequence similarity 174 member A)
- ANPEP (alanyl aminopeptidase, membrane)
- ERH (ERH mRNA splicing and mitosis factor)
- UGT1A10 (UDP glucuronosyltransferase family 1 member A10)
- SPHK2 (sphingosine kinase 2)
- ALKBH7 (alkB homolog 7, RNA demethylase)
- UGT1A7 (UDP glucuronosyltransferase family 1 member A7)
- ADAM21 (ADAM metallopeptidase domain 21)
- KLF16 (KLF transcription factor 16)
- CLNS1A (chloride nucleotide-sensitive channel 1A)
- PKD2L1 (polycystin 2 like 1, transient receptor potential cation channel)
- SLC7A10 (solute carrier family 7 member 10)
- RRP1B (ribosomal RNA processing 1B)
- ABCA7 (ATP binding cassette subfamily A member 7)
- TEX9 (testis expressed 9)
- BRIP1 (BRCA1 interacting DNA helicase 1)
- TRAF3IP3 (TRAF3 interacting protein 3)
- UGT1A9 (UDP glucuronosyltransferase family 1 member A9)
- BICD2 (BICD cargo adaptor 2)
- NOTCH4 (notch receptor 4)
- ADPRH (ADP-ribosylarginine hydrolase)
- GYS1 (glycogen synthase 1)
- GAMT (guanidinoacetate N-methyltransferase)
- APEX2 (apurinic/apyrimidinic endodeoxyribonuclease 2)
- EID2 (EP300 interacting inhibitor of differentiation 2)
- PSMA3 (proteasome 20S subunit alpha 3)

Gene list: PMC3470785-NIHMS377161-supplement-3.pdf-145-RYK RYK
Study: PMC3470785
